# ovarian lymphoma

Organism: Homo sapiens
Source: Harmonizome dataset DISEASES Text-mining Gene-Disease Association Evidence Scores
Set type: disease
Association: gene-disease associations from automated text-mining of biomedical literature
Measurement: association by text-mining

Genes (7):
- VIL1 (villin 1)
- USH2A (usherin)
- KRT18 (keratin 18)
- CXCL8 (C-X-C motif chemokine ligand 8)
- ALPG (alkaline phosphatase, germ cell)
- ALPP (alkaline phosphatase, placental)
- ALPL (alkaline phosphatase, biomineralization associated)
